Organism: Homo sapiens
Source: ChEA3 tissue library, all tissues
Content: genes co-expressed with the factor in samples of this tissue

Co-expressed genes (300):
DIO2 RP11-403I13.4 RP11-23J9.7 YTHDF3 STRIP1 CTD-2547E10.6 RP11-343C2.9 RP11-123K3.4 VPS11 AC131097.4 OR2C3 RP11-382B18.5 PTPRZ1 SCAMP1 RP11-106M3.2 LDC1P ENPP7P4 OR10R2 RP11-885B4.2 PCBP2 NEURL4 SPTLC1P1 CSPG4P11 RP11-1221G12.2 RP3-465N24.5
LMOD1 AF011889.5 AC027682.1 NFATC3 RP11-551L14.8 ADD2 TVP23CP2 BMS1P3 ANTXRLP1 RP11-697N18.3 PPP1R2 WFIKKN2 ZBTB45P1 ZNF512 TRBV11-1 AC090958.5 RPSAP41 PARGP1 AC004381.8 NBPF1 CLSTN2 PTCHD3P1 GRIA4 RP11-189G24.2 GOLGA8M
AP002884.2 CSPG4P10 DEFB109D SEZ6L BEND3P3 GRM3 PDPK2P CTC-830E23.1 RP11-206L10.8 RP11-141C7.5 BMS1P7 FKBP4P1 MN1 RNASE4 SERTM2 PON2 HCG27 AMER2 RP11-43F13.1 RP11-903H12.5 GPR79P AC010547.9 TSPAN7 XX-FW81066F1.2 CD99P1
KIZ RP11-718B12.5 RP5-937E21.8 RP11-1223D19.2 CSPG4P13 CR848007.2 AC005779.2 CTD-2313N18.7 HEPN1 BMS1P4 LA16C-306E5.2 ETV5 CDK3 AC016292.3 ZNF518A ELOVL2 FXYD6 SPATA6 NKTR BMS1P2 HAPSTR1 RP11-402P6.9 EIF4ENIF1 JRK RP11-403I13.9
CSNK1G1 PPP1R9B CSPG4P5 GFOD3P RP11-303G3.6 ATE1OSP R3HDM2 PDZK1P1 THBS3 RP11-574E24.3 AC096579.13 AC243587.1 HMGN2P5 ALX3 HNRNPA1P29 PCGF3 TRIB2 FAM91A1 RBM5 RP11-505K9.4 C1QTNF3-AMACR MLYCD RP11-111F5.5 RP11-248C1.3 RP1-283E3.4
RP11-616L12.4 CREB1 PINK1 RP11-236P24.1 ARMS2 C3orf70 CROCCP2 BBS10 RP11-1G11.2 PAQR8 CALML3 SULT1A3 LRRC37A2 NUMA1 SNX18P26 PFN1P6 GVINP2 TUBA1A SYT11 AL365273.1 TEX21P BMS1P1 CEP164P1 ZNF839 RP11-359H18.2
ANKRD62P1 RP11-392E22.5 CYP2G1P SLC35E2B ZSWIM8 RP11-419C5.2 RFX4 PDXDC2P AC093724.2 ANTXRL POLDIP2 CTD-2104P17.1 AP001052.1 SLC1A3 THAP12P2 RP11-1281K21.1 TAF1 OR2A1 AC068279.3 KIF5C FAM238A AC097374.2 GLUD1P6 RP11-369J21.13 SMURF2P1
CHFR RP11-495P10.10 DNAJB13 NPIPA1 FAM91A3P TBC1D14 BEND3 RP4-614O4.11 PRIM2 KPNA6 HCG22 DBT RP11-96C23.11 ATAT1 RP11-50E11.2 RP11-266K4.1 MRPS31P4 RP11-466G12.2 PFN1P4 CASP8AP2 LHFPL3 RP11-1277A3.2 RP11-236F9.2 RP11-159D12.5 IGKV1OR9-2
SLC30A10 TRIOBP MAP1B KLHL22 ZNF705A RP11-458D21.5 MRPS31P5 APC2 RP11-141C7.2 INTS3 PDXDC1 CICP14 OR4G3P VCAM1 BP-2171C21.2 AGAP9 MAPKBP1 CAPN3 AC092835.2 RP11-403P17.5 RP11-55J15.2 UHRF2 TCF12 PFN1P3 ADGRB3
SYNM RP11-402G3.3 BMERB1 ZFP90 CECR7 BMS1P21 OR1F12P ZNF471 RP11-949J7.8 POMT1 NRCAM AC023908.1 TAOK1 NAV1 ZDHHC11B PDPR CDK5RAP3 MC1R PGBD4P3 DTX3 SGSM2 MIPEPP3 TRPV5 SDHDP6 ARHGEF25
DCP1A BCHE KLF7 ZNF205 SOX6 LMAN1L CCDC183 RP11-17M15.2 NBPF12 ST6GALNAC6 PES1P2 MCF2 AK1 PPP2R2D SSPOP PRDX3P1 SRP54-AS1 DNASE2B AC108938.5 DEFB109A EXOC7 AC000041.10 RP11-241F15.7 KIAA0040 NBPF15
DUXAP9 STK36 TRGV1 ZNRF2P2 CCDC179 CUL9 MYT1 KDM8 RP1-172N19.1 DCAF8 BEND3P1 CCDC180 RP11-262H14.11 AC006116.20 CTD-2666L21.1 LRRC37BP1 RP11-1023L17.1 RP11-146B14.1 ZKSCAN2 RP11-1223D19.1 FAM168A F8 OCM INHCAP FAM231D

Transcription factor: ZNF337 (zinc finger protein 337)
